UXT (Homo sapiens): relations recorded in MSigDB transcription factor motif sets

UXT has its expression controlled by CEBPG; E2F1; ELK1; ETS1; GABPA; GABPB2; HNF1A; SPI1; TFDP1 [PMID 12909625].